Organism: Caenorhabditis elegans
Source: Alliance of Genome Resources disease annotations
Evidence codes: IEA electronic annotation

Associated genes (21):
- F11D5.5 (MFS domain-containing protein): implicated via orthology, IEA based on Slc2a9 (Mmu)
- F11D5.7 (Major facilitator superfamily (MFS) profile domain-containing protein): implicated via orthology, IEA based on Slc2a9 (Mmu)
- F13B12.2 (Major facilitator superfamily (MFS) profile domain-containing protein): implicated via orthology, IEA based on Slc2a9 (Mmu)
- F15E6.6 (Xanthine dehydrogenase): implicated via orthology, IEA based on XDH (Hsa), Xdh (Rno)
- gad-3 (putative aldehyde oxidase gad-3): implicated via orthology, IEA based on XDH (Hsa), Xdh (Rno)
- K05F1.6 (Major facilitator superfamily (MFS) profile domain-containing protein): marker via orthology, IEA based on Slc22a2 (Rno)
- K08F9.1 (Major facilitator superfamily (MFS) profile domain-containing protein): implicated via orthology, IEA based on Slc2a9 (Mmu)
- K09C4.1 (MFS domain-containing protein;Major facilitator superfamily (MFS) profile domain-containing protein): implicated via orthology, IEA based on Slc2a9 (Mmu)
- K09C4.4 (Major facilitator superfamily (MFS) profile domain-containing protein): implicated via orthology, IEA based on Slc2a9 (Mmu)
- K09C4.5 (Major facilitator superfamily (MFS) profile domain-containing protein): implicated via orthology, IEA based on Slc2a9 (Mmu)
- oct-1 (Organic cation transporter 1): marker via orthology, IEA based on Slc22a2 (Rno)
- R09H10.3 (putative 5-hydroxyisourate hydrolase R09H10.3): implicated via orthology, IEA based on Urah (Mmu)
- slcf-2 (Major facilitator superfamily (MFS) profile domain-containing protein): implicated via orthology, IEA based on Slc2a9 (Mmu)
- sta-1 (Signal transducer and activator of transcription 1): implicated via orthology, IEA based on Stat3 (Rno)
- wht-1 (ABC transporter ATP-binding protein/permease wht-1): implicated via orthology, IEA based on Abcg2 (Mmu)
- wht-2 (ABC transporter domain-containing protein): implicated via orthology, IEA based on Abcg2 (Mmu)
- wht-4 (ABC transporter domain-containing protein): implicated via orthology, IEA based on Abcg2 (Mmu)
- wht-5 (ABC transporter domain-containing protein): implicated via orthology, IEA based on Abcg2 (Mmu)
- wht-7 (ABC transporter domain-containing protein): implicated via orthology, IEA based on Abcg2 (Mmu)
- xdh-1 (xanthine dehydrogenase): implicated via orthology, IEA based on XDH (Hsa), Xdh (Rno)
- ZK697.8 (putative 5-hydroxyisourate hydrolase ZK697.8): implicated via orthology, IEA based on Urah (Mmu)

Further genes annotated to more specific terms (14):
hprt-1 asp-18 cnp-2 asp-17 asp-4 Y46B2A.3 asp-7 asp-3 sec-61.A asp-1 asp-12 asp-15 asp-16 asp-5

Disease: hyperuricemia
An acquired metabolic disease that has material basis in an abnormally high level of uric acid in the blood.
Identifier: DOID:1920
Synonyms: blood urate raized; uricacidemia
Parent terms: is a acquired metabolic disease; is a Pathologic Processes
Child terms with annotated genes: autosomal dominant tubulointerstitial kidney disease (13); HRPT-related hyperuricemia (1)
